# voltage-gated calcium channel complex

Organism: Xenopus laevis
Source: Gene Ontology annotations
Aspect: cellular component
Evidence codes: IEA electronic annotation

A protein complex that forms a transmembrane channel through which calcium ions may pass in response to changes in membrane potential.

Genes annotated directly: part of, IEA (16):
- cacna1b.S (calcium channel, voltage-dependent, N type, alpha 1B subunit S homeolog)
- cacna1c.S (calcium channel, voltage-dependent, L type, alpha 1C subunit S homeolog)
- cacna1i.L (calcium channel, voltage-dependent, T type, alpha 1I subunit L homeolog)
- cacna1s.S (calcium channel, voltage-dependent, L type, alpha 1S subunit S homeolog)
- cacnb1.L (calcium channel, voltage-dependent, beta 1 subunit L homeolog)
- cacnb1.S (calcium channel, voltage-dependent, beta 1 subunit S homeolog)
- cacnb2.L (calcium channel, voltage-dependent, beta 2 subunit L homeolog)
- cacnb2.S (calcium channel, voltage-dependent, beta 2 subunit S homeolog)
- cacnb3.L (calcium channel, voltage-dependent, beta 3 subunit L homeolog)
- cacnb3.S (calcium channel, voltage-dependent, beta 3 subunit S homeolog)
- cacnb4.L (calcium channel, voltage-dependent, beta 4 subunit L homeolog)
- cacnb4.S (calcium channel, voltage-dependent, beta 4 subunit S homeolog)
- cacng1.L (calcium channel, voltage-dependent, gamma subunit 1 L homeolog)
- cacng1.S (calcium channel, voltage-dependent, gamma subunit 1 S homeolog)
- cacng4.L (calcium channel, voltage-dependent, gamma subunit 4 L homeolog)
- cacng4.S (calcium channel, voltage-dependent, gamma subunit 4 S homeolog)

Further genes annotated to more specific terms (1):
fkbp1a.L

Identifier: GO:0005891
Synonyms: voltage gated calcium channel complex; voltage-dependent calcium channel complex; voltage-sensitive calcium channel complex
Parent terms: is a calcium channel complex; is a plasma membrane protein complex
Child terms with annotated genes: ryanodine receptor complex (1)
